Relations of Homo sapiens CHRM1 in MSigDB transcription factor motif sets, through Pathway Commons

CHRM1 has its expression controlled by AHR; ARNT; ATP12A; CEBPB; FOXA1; GATA4; GFI1; GTF2A1; GTF2A2; JUN; KLF12; LEF1; MAX; MAZ; MTF1; MYC; MYCN; NR3C1; PAX4; POU2F1; SMAD1; SMAD3; SMAD4; STAT1; STAT3.
CHRM1 has its expression controlled by TCF3; TP53; VDR; ZEB1.